abnormal conditioned taste aversion behavior
Mus musculus (genes given as human orthologs), Harmonizome dataset MPO Gene-Phenotype Associations

anomaly in the ability of an animal to learn to avoid food sources that were previously associated with aversive internal stimuli or sickness such as a drug that induces sickness (Mammalian Phenotype Ontology, MP_0002805)

Link: http://www.informatics.jax.org/searches/Phat.cgi?id=MP:0002805
Set type: phenotype
Association: gene-phenotype associations from phenotyping studies of knockout mice
Measurement: association by various assays depending on phenotype

Genes (16):
- GRM7 (glutamate metabotropic receptor 7)
- CCL13 (C-C motif chemokine ligand 13)
- ARC (activity regulated cytoskeleton associated protein)
- PPP1R9B (protein phosphatase 1 regulatory subunit 9B)
- RIN1 (Ras and Rab interactor 1)
- GRIN1 (glutamate ionotropic receptor NMDA type subunit 1)
- TH (tyrosine hydroxylase)
- CACNA1B (calcium voltage-gated channel subunit alpha1 B)
- SLC6A1 (solute carrier family 6 member 1)
- CCR5 (C-C motif chemokine receptor 5)
- CCR2 (C-C motif chemokine receptor 2)
- GABBR1 (gamma-aminobutyric acid type B receptor subunit 1)
- SLC17A6 (solute carrier family 17 member 6)
- PAK3 (p21 (RAC1) activated kinase 3)
- LEPR (leptin receptor)
- CCL3L3 (C-C motif chemokine ligand 3 like 3)
